GO0045322 unmethylated cpg binding
Homo sapiens, miEAA, miRWalk GO mature

microRNAs (35):
- hsa-miR-92a-3p
- hsa-miR-212-3p
- hsa-miR-17-5p
- hsa-miR-320a-3p
- hsa-miR-199a-5p
- hsa-miR-320b
- hsa-miR-369-5p
- hsa-miR-124-3p
- hsa-miR-128-3p
- hsa-miR-92b-3p
- hsa-miR-122-5p
- hsa-miR-484
- hsa-miR-324-3p
- hsa-miR-148a-3p
- hsa-miR-155-5p
- hsa-miR-148b-3p
- hsa-miR-1226-3p
- hsa-miR-16-5p
- hsa-miR-193a-3p
- hsa-miR-802
- hsa-miR-93-5p
- hsa-miR-296-3p
- hsa-miR-29c-3p
- hsa-miR-425-3p
- hsa-miR-195-5p
- hsa-miR-29a-3p
- hsa-miR-199a-3p
- hsa-miR-769-5p
- hsa-miR-375-3p
- hsa-miR-1227-3p
- hsa-miR-19a-3p
- hsa-miR-335-5p
- hsa-miR-29b-3p
- hsa-let-7d-5p
- hsa-miR-331-3p
